Set: Metastatic Carcinoma To The Uterine Cervix
Species: Homo sapiens
Database: Harmonizome dataset DisGeNET Gene-Disease Associations
Link: https://www.disgenet.org/browser/0/1/0/C0278584
Set type: disease
Association: gene-disease associations curated from genetic association studies
Measurement: genetic association by data aggregation from genome-wide association and other genetic association studies

Genes (11):
CCN1, CDKN3, ERCC1, FOXP3, KL, ME1, OLFM4, SEMA4D, TRIM28, VEGFA, VPS53
